Gene set: Abnormal Platelet Activation MP:0006298
Species: Mus musculus
Database: Enrichr library MGI Mammalian Phenotype Level 4 2024
Set type: genes associated with a phenotype
Resource: http://www.informatics.jax.org/

Genes (22):
- Abcg5 (ATP binding cassette subfamily G member 5)
- Adamts13 (ADAM metallopeptidase with thrombospondin type 1 motif 13)
- Bloc1s6 (biogenesis of lysosomal organelles complex-1, subunit 6, pallidin)
- Clec1b (C-type lectin domain family 1, member b)
- Clic1 (chloride intracellular channel 1)
- Fcer1g (Fc receptor, IgE, high affinity I, gamma polypeptide)
- Fermt3 (fermitin family member 3)
- Gp6 (glycoprotein 6 platelet)
- Gsn (gelsolin)
- Gucy1b1 (guanylate cyclase 1, soluble, beta 1)
- Inpp5d (inositol polyphosphate-5-phosphatase D)
- Itga2b (integrin alpha 2b)
- Itgb3 (integrin beta 3)
- Lcp2 (lymphocyte cytosolic protein 2)
- Orai1 (ORAI calcium release-activated calcium modulator 1)
- Pld1 (phospholipase D1)
- Prkcq (protein kinase C, theta)
- Ptgir (prostaglandin I receptor (IP))
- Stim1 (stromal interaction molecule 1)
- Vamp8 (vesicle-associated membrane protein 8)
- Vasp (vasodilator-stimulated phosphoprotein)
- Vwf (Von Willebrand factor)
